endometrial cancer pathway
Homo sapiens, Rat Genome Database Pathway Ontology annotations

Endometrial cancer affects the lining of the uterus, or endometrium. Hormonal and genetic alterations play a role in the development of this carcinoma type. Mutations in genes acting in several pathways have been associated with the condition and its types.

Identifier: PW:0000611
Parent terms: is a urogenital cancer pathway
Evidence codes: IEA electronic annotation; IEP expression pattern; IMP mutant phenotype; TAS traceable author statement

Genes annotated directly (13):
- AKT2 (AKT serine/threonine kinase 2): IEA from KEGG | severity, IMP PMID:22146979
- APC (APC regulator of Wnt signaling pathway): IEP PMID:12439748; IEA from KEGG
- AXIN2 (axin 2): IEP PMID:25144715; IEA from KEGG
- BAD (BCL2 associated agonist of cell death): IEP PMID:12790783; IEA from KEGG
- CASP9 (caspase 9): IEP PMID:17121923; IEA from KEGG
- CTNNB1 (catenin beta 1): TAS PMID:19078924; IEA from KEGG
- ERBB2 (erb-b2 receptor tyrosine kinase 2): TAS PMID:19078924; IEA from KEGG
- KRAS (KRas proto-oncogene, GTPase): TAS PMID:19078924; IEA from KEGG
- MLH1 (mutL homolog 1): TAS PMID:19078924; IEA from KEGG
- MSH6 (mutS homolog 6): TAS PMID:19078924
- PIK3CA (phosphatidylinositol-4,5-bisphosphate 3-kinase catalytic subunit alpha): TAS PMID:19078924; IEA from KEGG
- PTEN (phosphatase and tensin homolog): TAS PMID:19078924; IEA from KEGG
- TP53 (tumor protein p53): TAS PMID:19078924; IEA from KEGG

Genes annotated directly: IEA from KEGG (40):
PIK3CG, MAPK3, FOXO3, MAPK1, ILK, APC2, TCF7L1, CCND1, SOS2, CDH1, ELK1, AXIN1, CTNNA2, SOS1, PIK3R3, EGFR, CTNNA3, PDPK1, LEF1, NRAS, PIK3R5, BRAF, GRB2, AKT3, ARAF,
MAP2K2, TCF7, CTNNA1, TCF7L2, RAF1, GSK3B, AKT1, PIK3R1, PIK3CB, PIK3R2, MAP2K1, EGF, MYC, HRAS, PIK3CD
